Transcription factor: EBF1 (EBF transcription factor 1) (part 2 of 4)
Species: Homo sapiens
Database: UniBind robust binding sites
Method: ChIP-seq peaks with a well-placed motif match, within 1000 bases of a transcription start site; from most of the collection's experiments

Genes with a site, most supported first, continued:
CD24, ARMC2, FIG4, AK9, WASF1, CDC40, TRAF3IP2, ENSG00000289925, ZUP1, NUS1, ENSG00000289372, CEP85L, AL583803.1, EPB41L2, LOC128092253, ENSG00000290029, LINC02539, ABRACL, ENSG00000288714, HIVEP2, ENSG00000232618, STX11, UTRN, AL138916.1, SASH1,
ENSG00000236591, LOC124901426, TAB2, ZC3H12D, PCMT1, MTHFD1L, RPL31P29, SCAF8, ARID1B, TMEM242, ENSG00000271040, SYTL3, LOC124901449, PRR18, LOC107986669, CCR6, AL121935.1, AL121935.2, ENSG00000227508, AC073957.2, GPER1, ACTB, ENSG00000235944, ENSG00000291099, SNORA80D,
KDELR2, DAGLB, RPA3, TMEM106B, ANKMY2, BZW2, ENSG00000236318, MACC1, GIRGL, LOC101927769, SNHG26, LINC02981, HOXA6, ENSG00000196295, ENSG00000281039, AC008080.3, EEPD1, TRGV9, YAE1-DT, YAE1, AC004837.2, YKT6, MYO1G, TNS3, HUS1,
VOPP1, ENSG00000291153, PMS2P4, STAG3L4, BCL7B, GTF2I, HIP1, YWHAG, CACNA2D1, TMEM243, CDK14, CDK6, CDK6-AS1, ENSG00000278959, SDHAF3, TMEM130, TAF6, CNPY4, PILRA, ZCWPW1, MEPCE, ENSG00000289760, TSC22D4, TFR2, GNB2,
GIGYF1, MUC12-AS1, NAT16, AZGP1P2, CUX1, FAM185A, AC105052.5, RINT1, CBLL1, CBLL1-AS1, DNAJB9, THAP5, IFRD1, NDUFA5, IRF5, STRIP2, AKR1B1, AKR1B15, BPGM, CUL1, REPIN1, GIMAP8, ENSG00000289470, DRC11L, GALNTL5,
AC074257.1, ENSG00000283339, AC099552.3, AC099552.5, LINC00244, DYNC2I1, ENSG00000289622, ENSG00000248538, MSRA, ENSG00000260093, AC034111.2, MTMR9, AF131216.4, PDGFRL, AP006248.6, ASAH1, ENSG00000245281, NAT1, INTS10, NPM2, HR, PDLIM2, ENSG00000248235, PEBP4-AS1, AC037441.2,
TNFRSF10B-AS1, CHILL1, ENSG00000289461, SLC25A37, INTS9, HMBOX1, DUSP4, ENSG00000285601, LINC01605, PLPBP, AP3M2, AC103724.3, VDAC3, AC090739.1, CHRNA6, ENSG00000248347, ENSG00000253817, UBE2V2, ENSG00000233858, SNAI2, ENSG00000288761, ENSG00000254314, ENSG00000253924, NSMAF, AC084082.1,
RPL7, AC087627.1, CASC9, HNF4G, PEX2, ENSG00000288756, HEY1, LINC01607, MIR5708, RPS5P5, CHMP4C, NBN, MIR3150BHG, MIR3150A, MIR3150B, NCALD, MIR5680, RRM2B, ENSG00000246263, ODF1, ENSG00000253669, AZIN1, ENSG00000253320, ENSG00000289653, TMEM74,
SYBU, KCNV1, AC027451.1, SAMD12, TNFRSF11B, AC016405.2, ZHX1, RNF139, RNF139-DT, PVT1, ENSG00000278454, AC083843.2, PTK2, MAFA, LOC124902108, ENSG00000281769, ACER2, MLLT3, IFNA11P, RPP25L, SIT1, CCDC107, RMRP, AL133410.2, CLTA,
GRHPR, POLR1E, SLC25A51, ENSG00000223716, TJP2, UBE2V1P10, LOC105376121, TUT7, MIR4289, ENSG00000285907, SYK, ECM2, SUSD3, NINJ1, ENSG00000286850, PTCH1, AL161729.1, ZNF367, AL133477.3, TRIM14, TGFBR1, ERP44, INVS, MSANTD3, FSD1L,
PALM2AKAP2, SUSD1, ENSG00000225513, HSDL2, TMEM268, ENSG00000230284, TRAF1, GSN, AC006450.1, NEK6, WDR38, GOLGA1, PPP6C, ST6GALNAC6, ST6GALNAC6-1, ST6GALNAC4, PIP5KL1, PTGES2, CIZ1, DNM1, ODF2, ZDHHC12, ENSG00000223478, TBC1D13, PHYHD1,
TOR1B, RAPGEF1, MED27, GTF3C4, DDX31, TSC1, RALGDS, GBGT1, ENSG00000285245, AL669970.2, FCN1, INPP5E, NOTCH1, EGFL7, ENSG00000236394, SAPCD2, TMEM210, ENSG00000261793, TPRN, STPG3-AS1, TOR4A, DPH7, MT-ND1, MT-TL1, MSL3,
ENSG00000231211, LOC105373133, GEMIN8, SYAP1, CNKSR2, LOC124905258, ACOT9, CXorf58, APOO, DMD, USP9X, RP2, UBA1, CFP, ENSG00000283743, ELK1, PORCN, PORCN-DT, FAM156A, MAGED2, MSN, DGAT2L6, ATRX, COX7B, P2RY10,
ITM2A, ENSG00000230312, TSC22D3, ENSG00000289870, LHFPL1, UBE2A, RPL39, LOC107985694, TMEM255A, CUL4B, XPNPEP2, SASH3, STK26, HTATSF1, SRPK3, HCFC1-AS1, TAFAZZIN, GAB3, FUNDC2, ENSG00000224978, AL645608.1, AGRN, C1orf159, LINC01342, UBE2J2,
ENSG00000230415, ACAP3, PUSL1, TAS1R3, DVL1, ATAD3B, SSU72, SSU72-AS1, MIB2, AL691432.2, TMEM52, PRKCZ, PRKCZ-DT, TNFRSF14, ENSG00000289610, C1orf174, LINC01134, LINC01646, HES3, GPR153, NOL9, TAS1R1, PHF13, KLHL21, DNAJC11,
ENSG00000225126, CAMTA1, VAMP3, PARK7, SLC45A1, LOC124900452, ENSG00000270282, ENO1, ENO1-AS1, RNU6-304P, LOC124900441, BX323043.1, AL928921.1, PIK3CD-AS2, LZIC, NMNAT1, AL357140.2, MIR5697, KIF1B, PGD, CENPS, CENPS-CORT, AL139424.1, TARDBP, SRM,
FBXO6, MAD2L2, CLCN6, MTHFR, ENSG00000278852, NPPB, RNU5E-1, AL021155.5, PLOD1, MIIP, TNFRSF8, RNU6-777P, TNFRSF1B, MIR7846, VPS13D, DHRS3, ENSG00000288927, AL357873.1, FHAD1, AL031283.3, PLEKHM2, ENSG00000270620, ZBTB17, ARHGEF19-AS1, NBPF1,
ENSG00000268869, BX284668.6, ENSG00000290122, CROCC, SDHB, PADI4, UBR4, EMC1-AS1, MRTO4, EMC1, SLC66A1, AKR7A2, ENSG00000158747, MICOS10, MICOS10-DT, ENSG00000270136, TMCO4, PLA2G5, VWA5B1, MIR6084, SH2D5, AL663074.1, EIF4G3, AL031005.2, MIR4418,
ZBTB40, MIR4253, LACTBL1, ENSG00000289014, HNRNPR, ID3, LOC107984928, LYPLA2, GALE, PNRC2, SRSF10, GRHL3, LINC02800, ENSG00000232298, STPG1, ENSG00000288982, AL445648.1, AL031432.1, ENSG00000284657, RSRP1, AL031432.3, AL031280.1, STMN1, MIR3917, PAFAH2,
ZNF593, ENSG00000278572, CEP85, DHDDS, LOC124904769, NR0B2, SLC9A1, RPL18AP5, WDTC1, ENSG00000224311, SYTL1, FCN3, ENSG00000231207, WASF2, FGR, IFI6, STX12, RPA2, ENSG00000289576, SESN2, MED18, RCC1, SNHG3, TAF12, ENSG00000229388,
GMEB1, EPB41, MECR, LINC01648, MATN1-AS1, MATN1, LAPTM5, LINC01778, PUM1, SERINC2, ENSG00000235790, SPOCD1, KHDRBS1, TXLNA, IQCC, ENSG00000224066, DCDC2B, HDAC1, ENSG00000229259, RBBP4, TSLIG1, AC114489.1, NHSL3, FNDC5, AZIN2,
TRIM62, AL513327.3, PHC2, ENSG00000233246, ZSCAN20, HSPD1P14, RNA5SP42, GJA4, SMIM12, GPR199P, TMEM35B, ENSG00000284773, ZMYM6, ENSG00000271741, SFPQ, RN7SL503P, NCDN, KIAA0319L, TFAP2E-AS1, CLSPN, AGO1, AGO3, AL139286.2, COL8A2, TRAPPC3,
THRAP3, MRPS15, SNIP1, CDCA8, INPP5B, SF3A3, LINC01343, ENSG00000238063, AL354702.2, RHBDL2, MACF1, AL442071.2, ENSG00000217897, PABPC4, LOC130932201, LINC02811, TRIT1, ENSG00000226745, RLF, COL9A2, ENSG00000213172, SMAP2, ZFP69B, ZFP69B-DT, ZNF684,
RN7SL326P, CTPS1, SLFNL1, SCMH1, ENSG00000213987, LOC124904158, ENSG00000204060, EDN2, LOC128125817, HIVEP3, FOXJ3, CCDC30, CLDN19, P3H1, C1orf50, ENSG00000283580, ELOVL1, ENSG00000288772, HYI, ARTN, IPO13, ENSG00000288573, CCDC24, SLC6A9, LOC107984948,
ENSG00000226804, DMAP1, RNU5F-1, PLK3, RNU5E-6P, UROD, HECTD3, TOE1, MUTYH, MMACHC, CCDC163, PRDX1, GPBP1L1, KLHL27, ENSG00000232467, TSPAN1, P3R3URF, P3R3URF-PIK3R3, POMGNT1, LRRC41, UQCRH, ENSG00000225779, ATPAF1, NENFP1, EFCAB14,
FOXD2, SPATA6, AL391844.1, FAF1-AS1, CDKN2C, RNF11, LINC01562, TTC39A, EPS15-AS1, SLC25A6P3, GAPDHP51, RN7SL290P, CC2D1B, AL513218.2, COA7, ENSG00000230138, NDC1, YIPF1, TCEANC2, TMEM59, CDCP2, DHCR24, ENSG00000233203, AC096536.2, PLPP3,
ENSG00000236341, OMA1, AL035411.3, MYSM1, JUN, LOC101926907, ENSG00000290013, LINC02777, TM2D1, DOCK7, DOCK7-DT, MIR4794, ENSG00000234784, ENSG00000233877, JAK1, ENSG00000290094, LEPR, LEPROT, SERBP1, ENSG00000238139, DEPDC1, DEPDC1-AS1, ANKRD13C, ANKRD13C-DT, CTH,
AL513285.1, LRRIQ3, FPGT, FPGT-TNNI3K, CRYZ, TYW3, AC093433.2, ZZZ3, MIGA1, RNA5SP21, DNAJB4, AC103591.3, PTGFR, ADGRL2, SAMD13, ENSG00000289881, CLCA2, HS2ST1, GTF2B, GBP6, LRRC8D, ENSG00000229201, BTBD8, RPAP2, GLMN,
EVI5, RN7SL692P, MTF2, ENSG00000224093, DNTTIP2, CDC14A, ENSG00000234332, EXTL2, VAV3, VAV3-AS1, ENSG00000226822, STXBP3, SARS1, CELSR2, MYBPHL, SORT1, AL355310.1, GNAT2, AL450468.1, UBL4B, RBM15, RBM15-AS1, LAMTOR5, LAMTOR5-AS1, CYMP-AS1,
CHI3L2, CIMAP3, INKA2, INKA2-AS1, KCND3-AS1, SLC16A1, ENSG00000226419, LRIG2, LRIG2-DT, RLIMP2, PHTF1, PTPN22, AP4B1, HIPK1, HIPK1-AS1, ENSG00000270780, ENSG00000233730, ATP1A1, RNU6-817P, LINC01762, AL390066.1, IGSF3, LINC02868, VTCN1, TBX15,
ENSG00000224238, SEC22B, RNVU1-15, PIAS3, ITGA10, PEX11B, GNRHR2, POLR3GL, ANKRD34A, TXNIP, LOC128071544, ACP6, RNVU1-27, BOLA1, SF3B4, ANP32E, RNU2-17P, C1orf54, PRPF3, RPRD2, ENSG00000203804, MCL1, LOC107985203, AL590133.1, ANXA9,
C1orf56, VPS72, ZNF687, ZNF687-AS1, PI4KB, AL391069.3, POGZ, CGN, TUFT1, AL365436.2, SNX27, MRPL9, OAZ3, LINGO4, AL450992.1, S100A11, TCHH, LCE3D, S100A9, S100A16, S100A1, S100A13, CHTOP, ENSG00000271853, AL162258.2,
MIR8083, GATAD2B, LOC101928059, SLC39A1, AL358472.4, JTB, JTB-DT, RAB13, ENSG00000285641, TPM3, UBAP2L, LTAP1, IL6R-AS1, ADAR, PYGO2, ENSG00000271380, SHC1, CKS1B, FLAD1, TRIM46, KRTCAP2, THBS3, MTX1, RUSC1, RUSC1-AS1,
ASH1L, MSTO1, ASH1L-AS1, ENSG00000246203, ENSG00000203761, RXFP4, LAMTOR2, UBQLN4, LMNA, MEX3A, TMEM79, SMG5, ENSG00000288835, NAXE, MRPL24, PRCC, LRRC71, MIR765, ENSG00000231700, FCRL2, FCRL1, KIRREL1, OR2AQ1P, PYHIN1, IFI16,
ENSG00000233473, ACKR1, FCRL6, SNHG28, LOC124904434, CFAP45, MIR4259, ENSG00000287040, ENSG00000279430, COPA, NCSTN, NHLH1, VANGL2, SLAMF6, ITLN2, F11R, USF1, ENSG00000289121, ARHGAP30, KLHDC9, USP21, AL590714.1, B4GALT3, CFAP126, ENSG00000288670,
ENSG00000289141, AL831711.1, SPATA46, UHMK1, UAP1, ENSG00000259788, DDR2, LOC124904671, MGST3, CD247, LOC101928565, FIRRM, METTL18, GORAB, GORAB-AS1, METTL13, MIR199A2, ENSG00000230630, PRDX6, PRDX6-AS1, ANKRD45, ENSG00000285777, KLHL20, DARS2, CENPL,
RC3H1, RC3H1-DT, RABGAP1L-DT, CACYBP, LOC105371622, C1orf220, AL137796.1, FAM20B, TOR3A, ABL2, TOR1AIP1, AL353708.3, QSOX1, KIAA1614, STX6, ZNF648, ENSG00000228918, LINC00272, RGS16, NMNAT2, RGL1, ARPC5, COLGALT2, TSEN15, AL078645.1,
EDEM3, TPR, ODR4, ENSG00000223847, ENSG00000228020, RO60, UCHL5, ZBTB41, ENSG00000290127, DENND1B, NEK7, ZNF281, INAVA, KIF21B, AL358473.1, TMEM9, NAV1, IPO9, IPO9-AS1, RNPEP, ARL8A, PTPN7, LGR6, LOC100420423, ENSG00000214796,
ENSG00000231547, SNORA77, SNRPE, REN, ENSG00000226330, PPP1R15B, ENSG00000288934, PIK3C2B, NFASC, RPL13AP11, TMCC2, MIR135B, LEMD1, ELK4, NUCKS1, RAB29, AC119673.1, ENSG00000285417, IKBKE, RASSF5, EIF2D, MAPKAPK2, IL10, IL19, IL20,
FCMR, PLXNA2, ENSG00000259815, TRAF3IP3, RNU5A-8P, HHAT, TRAF5, NEK2-DT, ENSG00000233626, DTL, INTS7, RN7SKP98, AL360091.1, ENSG00000237980, ANGEL2, PTPN14, TGFB2, ENSG00000232480, ENSG00000228536, RNA5SP76, ENSG00000270708, MTARC1, ENSG00000286231, DUSP10, TAF1A,
TAF1A-AS1, TLR5, LOC124904522, SUSD4, CAPN2, TP53BP2, ENSG00000288999, LOC101927143, LOC101927164, NVL, ENSG00000289962, ENAH, ENSG00000289602, RNU6-1304P, PYCR2, ENSG00000255835, AL117348.1, SDE2, ENSG00000289341, ENSG00000270598, PARP1, ENSG00000223282, JMJD4, SNAP47, MRPL55,
IBA57, RPL23AP15, RNF187, ENSG00000279306, CCSAP, NUP133, ENSG00000223635, URB2, GALNT2, TTC13, SPRTN, EXOC8, ENSG00000287450, TSNAX, TSNAX-DT, TSNAX-DISC1, ENSG00000287856, SIPA1L2, MAP3K21, LINC01348, RBM34, ENSG00000289114, ARID4B, GGPS1, B3GALNT2,
LYST, ENO1P1, ENSG00000289628, KMO, EXO1, ENSG00000288723, ZBTB18, DESI2, ENSG00000230184, AL591848.3, ZNF670-ZNF695, ZNF670, ENSG00000290683, SH3BP5L, ZNF692, ZNF692-DT, ZMYND11, GTPBP4, AL359878.1, AL392083.2, ENSG00000289427, ENSG00000289597, KLF6, ENSG00000288755, LOC107984195,
AKR1C4, NET1, GDI2, AL596094.1, IL2RA, ENSG00000289934, PRKCQ, PRKCQ-AS1, RNU6-535P, KIN, ATP5F1C, TAF3, ENSG00000272436, USP6NL, UPF2, SEPHS1, ENSG00000289585, ENSG00000235410, MIR4293, FAM107B, SUV39H2, ENSG00000272853, MEIG1, PTER, RSU1,
LOC105376435, ENSG00000234961, AC069023.1, CACNB2, LINC02643, MIR1915, SKIDA1, AL358780.1, ENSG00000279819, AL356113.1, ENKUR, THNSL1, PDSS1, SELENOOLP, ENSG00000279212, AL160291.1, ENSG00000232624, MIR604, RNU6-908P, EEF1A1P39, MTPAP, LINC02644, KIF5B, ENSG00000233190, NRP1,
CREM, AL392046.1, CCNY, ENSG00000271335, ZNF248, ENSG00000236514, ZNF33B, LOC105378268, MIR5100, CSGALNACT2, CSGALNACT2-DT, ZNF487, ENSG00000237590, CEP164P1, GPRIN2, ENSG00000231906, ARHGAP22, FAM170B-AS1, ERCC6, IPMK, TFAM, CCDC6, RNU2-72P, AC022387.2, ENSG00000228065,
DNAJC12, AL133551.1, HERC4, HNRNPH3, PBLD, DNA2, CCAR1, SRGN, SUPV3L1, HK1, COL13A1, ENSG00000224222, TYSND1, SAR1A, PPA1, LRRC20, ENSG00000230661, ENSG00000289739, LOC105378355, ENSG00000230526, ASCC1, ANAPC16, DDIT4, DDIT4-AS1, MCU,
ECD, FAM149B1, DNAJC9, DNAJC9-AS1, ENSG00000288559, USP54, SEC24C, LOC124902453, POFUT4, ENSG00000279689, ZSWIM8, VCL, NDUFA8P1, KAT6B, DUSP13B, SAMD8, VDAC2, ZNF503-AS1, KCNMA1, RNA5SP321, ZMIZ1-AS1, ZMIZ1, PRXL2A, AL844892.2, WAPL,
WAPL-DT, BMPR1A, PTEN, KLLN, MLDHR, LOC105378415, ANKRD22, STAMBPL1, ACTA2, AL157394.3, LIPA, PANK1, PANK1-AS1, AL157400.1, RPP30, ANKRD1, PCGF5, ENSG00000271385, CPEB3, MARCHF5, HHEX, CYP26A1, CEP55, RBP4, FRA10AC1,
NOC3L, TCTN3, ZNF518A, AC021037.1, FRAT1, ZDHHC16, EXOSC1, MMS19, UBTD1, ANKRD2, R3HCC1L, HPS1, HPS1-AS1, ENSG00000289758, AL513542.1, ENTPD7, AL133353.1, ABCC2, CWF19L1, WNT8B, SEC31B, NDUFB8, ENSG00000255339, PAX2, AL133215.1,
LZTS2, KAZALD1-DT, KAZALD1, ENSG00000288844, BTRC, POLL, DPCD, RNU6-1165P, FGF8, OGA, PPRC1, ELOVL3, GBF1, NFKB2, SLC68A1, ACTR1A, BORCS7, ENSG00000270316, AL358790.1, ENSG00000213277, NT5C2, CALHM2, ENSG00000234699, NEURL1, STN1,
SLK, ENSG00000289744, LOC102724351, SFR1, GSTO2, MIR4482, ENSG00000228261, ITPRIP, ADD3-AS1, ADD3, ENSG00000237642, DUSP5, LOC105378482, SMC3, RBM20, ENSG00000289954, PDCD4, ENSG00000203497, ENSG00000288938, ACSL5, ZDHHC6, VTI1A, CCDC186, MIR2110, PRLHR,
PRDX3, GRK5, ENSG00000228485, RGS10, TIAL1, ENSG00000223455, WDR11, WDR11-DT, FGFR2, NSMCE4A, PLEKHA1, C10orf88, PSTK, IKZF5, ACADSB, ENSG00000288757, CHST15, LHPP, CTBP2, AL157888.1, EBF3, C10orf143, GLRX3, PPP2R2D, BNIP3,
AL162274.1, LRRC27, STK32C, PWWP2B, AL592071.1, PAOX, MTG1, SYCE1, AL731769.2, ENSG00000289568, LRRC56, TALDO1, TSPAN4, AP006623.1, CHID1, IFITM10, LSP1, CD81-AS1, TSSC4, KCNQ1OT1, KCNQ1-AS1, CARS1, MRGPRG-AS1, PGAP2, STIM1-AS1,
AC090587.2, TRIM21, ENSG00000291144, OR51A9P, UBQLNL, AC022762.2, SMPD1, TAF10, MRPL17, STK33, TRIM66, RPL27A, AC091053.1, AC079296.2, DENND5A, SWAP70, RN7SKP50, SBF2, EIF4G2, ZBED5, ZBED5-AS1, GALNT18, LOC124900312, FAR1, ENSG00000254791,
RRAS2, PSMA1, ENSG00000256206, CYP2R1, CALCB, CALCA, LINC02682, PIK3C2A, KCNJ11, AC124301.1, SAA3P, SAA2, RNA5SP333, SAA2-SAA4, LDHA, SPTY2D1, NAV2-AS5, PRMT3, NELL1, ENSG00000277803, BBOX1-AS1, CCDC34, BDNF, METTL15, PRRG4,
QSER1, TCP11L1, CAPRIN1, NAT10, CAT, SLC1A2-AS1, TRIM44, COMMD9, RAG1, TRAF6, ENSG00000280331, ENSG00000254914, ALKBH3-AS1, AC087521.3, TP53I11, LOC105376650, PRDM11, AC044839.2, PHF21A, ATG13, HARBI1, AC021573.1, CSTPP1, ARFGAP2, NR1H3,
ACP2, MADD, SPI1, MIR4487, SLC39A13, SLC39A13-AS1, PTPMT1, KBTBD4, NDUFS3, OR5M3, ENSG00000284732, CNOT12, AP000781.1, SSRP1, SLC43A1, ZDHHC5, BTBD18, OR5B2, OR5B21, DTX4, STX3, MRPL16, MS4A10, AP000777.2, CCDC86-AS1,
ENSG00000256196, TKFC, DDB1, SAXO4, LOC105369329, TMEM258, FEN1, MIR611, FADS3, EEF1G, ENSG00000289562, LBHD1, UQCC3, GNG3, TTC9C, POLR2G, TMEM179B, AP001160.3, TMEM223, MIR6514, STX5, STX5-DT, TEX54, CHRM1, PLAAT4,
ZFTA, SPINDOC, MARK2, NAA40, COX8A, ENSG00000256100, MACROD1, TRPT1, NUDT22, BAD, GPR137, ESRRA, PRDX5, LOC102723878, MIR7155, LINC02724, PYGM, SF1, ENSG00000269038, RPS16P6, MIR192, MIR194-2, MIR194-2HG, ATG2A, PPP2R5B,
ARL2, ARL2-SNX15, SAC3D1, CDCA5, ZFPL1, CATSPERH, VPS51, TM7SF2, AP003068.1, MIR6751, SLC22A20P, CDC42EP2, LOC105369344, DPF2, TIGD3, ENSG00000289231, ENSG00000289883, AP000769.6, MALAT1, ENSG00000278217, SCYL1, LTBP3, KCNK7, PCNX3, RELA,
RELA-DT, KAT5, RNASEH2C, AP5B1, SNX32, MUS81, CFL1, FOSL1, DRAP1, C11orf68, SART1, GAL3ST3, KLC2, LOC124902694, RAB1B, ENSG00000254762, CNIH2, ENSG00000245156, AP001107.2, AP001107.3, DPP3, ENSG00000255517, ZDHHC24, ACTN3, RBM14,
RBM14-RBM4, RBM4B, RNU7-23P, C11orf86, MIR6860, KDM2A, RAD9A, PPP1CA, TBC1D10C, RPS6KB2, CORO1B, AIP, MIR6752, PITPNM1, CDK2AP2, ENSG00000289343, NUDT8, ACY3, ALDH3B2, FAM86C2P, TCIRG1, ENSG00000289908, AP002807.1, KMT5B, C11orf24,
LOC105369363, PPP6R3, AP000808.1, ENSG00000260877, LINC02753, ANO1, FADD, PPFIA1, ENSG00000289074, ALG1L9P, NUMA1, ANAPC15, FOLR1, RNU7-105P, PDE2A, ENSG00000256007, ARAP1, STARD10, FCHSD2, AP002761.2, RELT, FAM168A, PLEKHB1, RAB6A, AP002770.1,
COA4, PAAF1, UCP2, AP003717.4, C2CD3, PPME1, PGM2L1, AP001085.1, MIR548AL, RNF169, SPCS2, XRRA1, AP001922.6, AP001922.3, AP003031.1, THAP12, GVQW3, AP001189.5, LRRC32, AP003119.1, CAPN5, AQP11, NDUFC2, NDUFC2-KCTD14, ALG8,
KCTD21-AS1, ENSG00000288538, NARS2, DDIAS, TMEM126A, CREBZF, ENSG00000254699, EED, ENSG00000288809, HIKESHI, CTSC, LOC101929174, RPL7AP57, CEP295, PANX1, FAM76B, BIRC3, MMP20-AS1, DYNC2H1, MSANTD4, ALKBH8, SLC35F2, CUL5, AP003307.1, C11orf87,
ENSG00000289465, ARHGAP20, ENSG00000288097, LOC100132078, SIK2, CFAP68, FDXACB1, ENSG00000258529, CRYAB, TIMM8B, SDHD, ENSG00000255292, PTS, TTC12, TTC12-DT, AP002840.1, TMPRSS5, HTR3A, CADM1, AP003174.1, BUD13, BUD13-DT, APOC3, PAFAH1B2, ENSG00000254678,
SMIM35, UBE4A, AP001267.4, IFT46, PHLDB1, ENSG00000255239, CXCR5, AP004609.1, BCL9L, RN7SL688P, UPK2, RPS25, TRAPPC4, ENSG00000283704, HYOU1-AS1, H2AX, C2CD2L, DPAGT1, NLRX1, DRC12, MFRP, USP2-AS1, USP2, ARHGEF12, TRPC6P5,
SC5D, MIR100HG, GRAMD1B, ESAM, AP000866.6, MSANTD2, MSANTD2-AS1, CCDC15, CCDC15-DT, EI24, CHEK1, ENSG00000288907, HYLS1, DDX25, PUS3, ST3GAL4, GSEC, KIRREL3-AS3, LINC02098, ENSG00000288975, NFRKB, PRDM10, PRDM10-DT, RNU6ATAC12P, AP003025.2,
LINC02743, LINC02730, VPS26B, NCAPD3, RNU7-103P, ERC1, AC004672.2, LINC00942, ENSG00000151067, AC005293.1, ENSG00000255669, FKBP4, ITFG2-AS1, AC005841.1, ITFG2, ENSG00000258325, TEX52, LOC124902860, TULP3, AC125807.2, PRMT8, THCAT155, AC006063.1, CD9, TAPBPL,
CD27-AS1, ENSG00000276718, NOP2, ZNF384, ENSG00000289303, COPS7A, AC125494.3, ENSG00000288814, MLF2, LAG3, USP5, TPI1, LRRC23, ENSG00000111671, RPL13P5, ENO2, C12orf57, RNU7-1, U47924.2, PTPN6, C1S, C1RL, C1RL-AS1, CLSTN3, AC018653.3,
PEX5, AC018653.1, ENSG00000285142, FOXJ2, ENSG00000214826, LOC374443, CLEC2D, CLEC12A, TMEM52B, KLRD1, MAGOHB, RNU7-60P, LRP6, CREBL2, GPR19, GPRC5A, ATF7IP, ENSG00000244573, ENSG00000290040, H4C16, AC007655.1, ERP27, MGST1, AEBP2, SLCO1C1,
SPX, LDHB, ENSG00000285854, ABCC9, CMAS, C2CD5, ENSG00000250166, AC087239.1, ENSG00000289928, BHLHE41, AC022509.3, TM7SF3, STK38L, AC022081.1, IPO8, AC012673.1, CAPRIN2, LINC00941, AC010198.1, DENND5B, ENSG00000233381, ENSG00000252204, ENSG00000256372, RPLP2P4, RESF1,
ENSG00000255760, FGD4, YARS2, AC087588.3, RNA5SP357, ALG10B, LOC105369736, AC006197.2, PPHLN1, ZCRB1, ENSG00000257225, PUS7L, IRAK4, LOC100294713, PLEKHA8P1, ANO6, SCAF11, ENSG00000289046, SLC38A1, SLC38A2, PCED1B-AS1, ENSG00000257906, HDAC7, ENSG00000257488, SENP1,
PFKM, ASB8, RND1, FKBP11, DDN-AS1, DDN, PRKAG1, ENSG00000258017, TUBA1A, TROAP, DNAJC22, KCNH3, AC020612.4, MCRS1, PRPF40B, FMNL3, NCKAP5L, BCDIN3D-AS1, LINC02396, COX14, AC074032.1, ATF1, TMT1A, ENSG00000289695, AC139768.1,
DAZAP2, SLC4A8, GALNT6, SCN8A, RNU6-574P, NR4A1AS, ENSG00000257137, LINC00592, ENSG00000257649, ENSG00000257830, KRT89P, ENSG00000258120, ENSG00000257402, ENSG00000257125, ENSG00000257389, ENSG00000241146, MIR6757, SOAT2, ITGB7, ESPL1, AAAS, SP1, PRR13, ENSG00000257379, MAP3K12,
ATP5MC2, LINC03233, HOXC9, HOXC-AS2, AC023794.6, SMUG1, CBX5, ZNF385A, MUCL1, TESPA1, AC009779.5, AC073487.1, ORMDL2, SARNP, CDK2, PMEL, AC025162.1, RAB5B, RPS26, AC034102.3, ERBB3, PA2G4, RPL41, AC034102.7, MYL6B,
SMARCC2, AC073896.4, ANKRD52, STAT2, ENSG00000274823, SPRYD4, HSD17B6, PRIM1, STAT6, NXPH4, SHMT2, AC137834.2, COXFA4L2, ARHGAP9, DTX3, OS9, AGAP2-AS1, MARCHF9, CTDSP2, LINC03235, LOC101927608, USP15, MIR6125, RNU6-399P, MIRLET7I,
LINC01465, MIRLET7IHG, AC048341.2, LOC100419700, KICS2, ENSG00000243024, TBK1, AC135279.4, LINC02389, LEMD3, LOC124902953, CAND1, LINC02420, IFNG, SAXO6, ENSG00000256917, SLC35E3, ENSG00000257336, CPSF6, FRS2, TSPAN8, ZFC3H1, THAP2, AC011601.1, RAB21,
ATXN7L3B, AC025257.1, KRR1, ZDHHC17, PAWR, ENSG00000258048, ENSG00000258044, PPP1R12A, PPP1R12A-AS1, LIN7A, AC091214.1, TMTC2, ENSG00000257296, SLC6A15, RLIG1, TMTC3, CEP290, ENSG00000257820, ENSG00000139323, POC1B-GALNT4, AC009522.1, LINC01619, PLEKHG7, EEA1, LOC105369908,
NACAP8, AC138123.1, LINC02412, NUDT4, UBE2N, NDUFA12, FAM149DP, NTN4, RN7SL88P, CFAP54, MIR4303, TMPO, TMPO-AS1, BLTP3B, BLTP3B-DT, ARL1, AC063948.1, MYBPC1, DRAM1, NUP37, PARPBP, IGF1, TDG, UQCC6, ENSG00000288744,
AC079174.1, POLR3B, RIC8B, ENSG00000257545, RPL30P12, RNA5SP371, ABTB3, ENSG00000257951, WSCD2, FICD, LINC01498, CORO1C, SVOP, ENSG00000279630, USP30, ALKBH2, UNG, MVK, MMAB, ENSG00000256351, GLTP, AC007834.1, TCHP, ENSG00000286220, ENSG00000290863,
IFT81, ANAPC7, GPN3, FAM216A, HVCN1, CCDC63, VHRT, PHETA1, LINC02356, ATXN2, ATXN2-AS, MAPKAPK5, MAPKAPK5-AS1, ENSG00000292259, ERP29, TMEM116, TRAFD1, HECTD4, DRC10, TPCN1, AC078880.1, AC009387.1, AC079384.2, LINC00173, ENSG00000290033,
HRK, FBXW8, NOS1, AC084291.1, WSB2, TAOK3, PRKAB1, CIT, RNU4-2, RNU4-1, DYNLL1, SRSF9, NRAV, COQ5, POP5, P2RX4, ANAPC5, RNF34, KDM2B, TMEM120B, RHOF, LINC02985, DIABLO, VPS33A, ENSG00000256861,
CLIP1, ENSG00000289831, ZCCHC8, AC127002.2, HCAR2, HCAR3, DENR, ENSG00000280138, OGFOD2, ENSG00000256028, ARL6IP4, MPHOSPH9, MTRFR, SBNO1, SBNO1-AS1, MIR8072, KMT5A, COPS5P2, TMED2, ENSG00000247373, DDX55, GTF2H3, EIF2B1, ATP6V0A2, DHX37,
ENSG00000280117, AC122688.5, TMEM132B, AC079949.1, AC079949.2, AC079949.5, ENSG00000279500, AC073862.1, ENSG00000280200, ENSG00000279581, ENSG00000279455, ULK1, PUS1, ENSG00000255992, AC137590.2, EP400P1, GALNT9, ENSG00000279023, FBRSL1, AC131212.1, ENSG00000280311, CHFR, ENSG00000236617, ZNF26, ZNF268,
ENSG00000236834, ANKRD26P3, PSPC1, ZMYM2, ENSG00000289235, CRYL1, ENSG00000180172, SAP18, LOC124900339, FGF9, ENSG00000289860, SGCG, SPATA13, MIR2276, PARP4, LOC105370117, ENSG00000231417, RNY1P3, RNF6, AL138966.2, GTF3A, MTIF3, ENSG00000289827, ENSG00000226703, PAN3,
ENSG00000261485, FLT1, ENSG00000279393, EIF4A1P7, KATNAL1, HMGB1, AL353648.1, USPL1, STARD13-AS, NBEA, RFXAP, UFM1, ENSG00000215483, KBTBD6, KBTBD6-DT, LOC105370174, TNFSF11, FAM216B, EPSTI1, CCDC122, LACC1, ENSG00000226519, SMIM2-AS1, AL138963.1, AL138962.1,
SUCLA2, NUDT15, Metazoa_SRP, FNDC3A, CDADC1, ENSG00000288743, RCBTB1, ARL11, ENSG00000176124, ENSG00000233672, WDFY2, TMEM272, ENSG00000285444, ATP7B, ALG11, CKAP2, CKAP2-DT, SUGT1, SUGT1-DT, ENSG00000237092, ENSG00000276208, TDRD3, PCDH9, ENSG00000227952, ENSG00000251715,
BORA, MZT1, DIS3, PIBF1, KLF12, AL353660.1, TBC1D4, COMMD6, CLN5, ENSG00000283208, SLAIN1, MIR3665, OBI1, AL137781.1, ENSG00000292285, ENSG00000232849, ENSG00000289204, GPR180, ABCC4, RN7SKP7, ENSG00000234267, STK24, ENSG00000224418, DOCK9, ENSG00000260992,
UBAC2, UBAC2-AS1, GPR18, MIR623, ENSG00000285448, TM9SF2, ENSG00000280734, NALCN, EFNB2, LIG4, ING1, ANKRD10, ATP11A, MCF2L, ENSG00000235280, ENSG00000289354, PCID2, CUL4A, TFDP1, ENSG00000289904, UPF3A, TEP1, RNA5SP382, OSGEP, APEX1,
PIP4P1, PNP, ENSG00000259060, ENSG00000258963, METTL17, LOC101929718, NDRG2, ARHGEF40, RN7SL650P, CHD8, METTL3, SALL2, TRAV14DV4, TRAV35, TRAJ61, TRAJ48, TRAJ29, TRAJ24, TRAJ23, TRAJ17, TRAJ14, TRAJ13, TRAJ12, TRAJ11, TRAJ10,
TRAJ1, LRP10, HAUS4, MIR4707, ENSG00000258457, ENSG00000259132, ACIN1, SLC7A8, RNU6-1138P, RNF212B, RNU6-1046P, CMTM5, AP1G2, JPH4, CARMIL3, CPNE6, EMC9, MIR7703, IRF9, REC8, MDP1, ENSG00000260669, TINF2, ENSG00000289979, CIDEB,
LTB4R, LTB4R2, ADCY4, KHNYN, STXBP6, ENSG00000279032, SCFD1, COCH-AS1, AP4S1, STRN3, HECTD1, NUBPL, ENSG00000257155, ARHGAP5, ENSG00000258655, AL161851.2, EAPP, RNU6-1261P, SRP54, ENSG00000258704, DPRXP3, SLC25A21, SLC25A21-AS1, LINC00517, FKBP3,
FANCM, MIS18BP1, SOS2, L2HGDH, DMAC2L, CDKL1, AL359397.1, SAV1, ENSG00000289866, TRIM9, AL358333.3, PSMC6, DDHD1, DDHD1-DT, AL163953.1, CGRRF1, SOCS4, WDHD1, ATG14, NAA30, ACTR10, PSMA3, ARID4A, ENSG00000258685, DAAM1,
RPL17P2, TRMT5, SLC38A6, CDC50B, PRKCH, WDR89, LOC105370532, SGPP1, AL161756.1, ZBTB25, PLEKHG3, SPTB, FNTB, FUT8, EIF1AXP2, PALS1, AL135978.2, ATP6V1D, EIF2S1, ARG2, RDH11, RN7SL369P, ZFYVE26, ENSG00000274666, RPL7AP5,
ZFP36L1, ENSG00000289626, ERH, CCDC177, AL133445.2, SRSF5, RPL7AP6, LOC646548, MAP3K9, MAP3K9-DT, PCNX1, AC004825.2, SIPA1L1-AS1, ZFYVE1, RBM25, ENSG00000258813, PAPLN, AC005225.2, BBOF1, ENTPD5, ABCD4, VRTN, NPC2, ISCA2, ENSG00000258425,
PROX2, NEK9, AL049780.2, TMED10, AL691403.2, FOS, ENSG00000289918, JDP2, GPATCH2L, AC016526.4, ANGEL1, LINC02289, CIPC, ENSG00000259164, TMEM63C, POMT2, GSTZ1, SPTLC2, SNW1, SLIRP-OT1, CEP128, ENSG00000284959, AL136040.2, STON2, SEL1L,
AL135746.1, HISLA, ENSG00000258826, PTPN21, AL162171.1, ZC3H14, FOXN3, FOXN3-AS1, EFCAB11, ENSG00000259053, NRDE2, ENSG00000275198, ENSG00000287663, DGLUCY, PPP4R3A, TC2N, CPSF2, NDUFB1, RIN3, GOLGA5, BTBD7, UNC79, TCL1A, BDKRB2, ENSG00000258691,
ATG2B, GSKIP, PAPOLA, ENSG00000260806, AL162151.3, CCNK, SETD3, CYP46A1, BEGAIN, AL163974.1, ENSG00000275134, MIR379, ENSG00000259161, HSP90AA1, WDR20, ZNF839, MIR4309, TRAF3, ENSG00000259374, MARK3, BAG5, COA8, ENSG00000256500, RNU4-68P, XRCC3,
AL512357.2, AL583722.3, LINC02280, SIVA1, ZBTB42, ENSG00000279140, PLD4, LOC124903398, TEX22, MTA1, MTA1-DT, AL928654.2, TEDC1, IGHM, ENSG00000253467, ENSG00000253294, ENSG00000229092, IGHV5-51, IGHV3-53, IGHV3-60, IGHV3-63, IGHV5-78, MIR5195, IGHV3-79, IGHV4-80,
IGHV7-81, HERC2P2, NIPA2, UBE3A, ENSG00000223628, MIR4715, LINC02248, LOC100420466, LINC03034, KLF13, ENSG00000215296, KATNBL1, SLC12A6, LPCAT4, GOLGA8B, ZNF770, AC114546.2, TSLIG3B, AC116158.2, ENSG00000175779, EIF2AK4, ANKRD63, IVD, AC013356.3, CHST14,
CCDC32, RPUSD2, RAD51, RAD51-AS1, RMDN3, GCHFR, DNAJC17, ZFYVE19, ENSG00000251161, INO80, EXD1, CHP1, MGA, HAUS2, LRRC57, ENSG00000285942, CDAN1, ENSG00000246283, TTBK2, RPS3AP47, CCNDBP1, AC068724.1, LOC124903478, TUBGCP4, ZSCAN29,
TP53BP1, MAP1A, PDIA3, CATSPER2P1, MFAP1, WDR76, FRMD5, GOLM2, ENSG00000289277, TRIM69, AC051619.6, AC051619.4, AC051619.7, AC051619.8, SLC28A2-AS1, AC051619.11, AFG2B, ENSG00000259354, SNORA41B, LOC105370802, SHC4, EID1, GALK2, RN7SL307P, DTWD1
